# epidermal growth factor receptor signaling pathway via MAPK cascade (GO:0038029)

Organism: Homo sapiens
Source: miEAA, GO Annotations indirect mature

microRNAs (21):
- hsa-miR-1225-3p
- hsa-miR-1233-3p
- hsa-miR-1304-5p
- hsa-miR-1827
- hsa-miR-223-5p
- hsa-miR-2467-5p
- hsa-miR-3188
- hsa-miR-3975
- hsa-miR-4433a-3p
- hsa-miR-4649-3p
- hsa-miR-4722-5p
- hsa-miR-485-5p
- hsa-miR-665
- hsa-miR-6765-5p
- hsa-miR-6807-5p
- hsa-miR-6808-5p
- hsa-miR-6840-3p
- hsa-miR-6884-5p
- hsa-miR-6893-5p
- hsa-miR-6894-5p
- hsa-miR-940
